Organism: Schizosaccharomyces pombe
Source: PomBase single-locus phenotype annotations

Genes whose perturbation gives this phenotype (2):
- alp4 (gamma tubulin complex GCP2 subunit Alp4): alp4-C(566-784) (partial_amino_acid_deletion, Overexpression, microscopy) PMID:16611237
- dis1 (TOG/XMAP215 microtubule plus end tracking polymerase Dis1): dis1-288 (unknown, Not assayed or wild type, microscopy) PMID:3409871

Further genes annotated to more specific terms (3):
cdc2, cdc31, cut12

Phenotype: inviable elongated mononucleate vegetative cell with mislocalized nucleus
A cell phenotype in which a cell has one nucleus that is not in the normal location, is elongated, and is inviable.
Identifier: FYPO:0002337
Synonyms: elongated inviable vegetative cell, with mislocalized mononucleus; inviable elongated mononucleate cell with abnormal nucleus location; inviable elongated mononucleate cell with abnormal nucleus position; inviable elongated mononucleate cell with displaced nucleus; inviable elongated mononucleate cell with mislocalised nucleus; inviable elongated mononucleate cell with mislocalized nucleus during vegetative growth
Parent terms: is a inviable elongated mononucleate vegetative cell; is a mononucleate vegetative cell with mislocalized nucleus
Child terms with annotated genes: inviable elongated septated mononucleate vegetative cell (3)
